deafness-dystonia-optic neuronopathy syndrome
Homo sapiens, Alliance of Genome Resources disease annotations

A mitochondrial metabolism disease that is characterized by hearing loss that begins early in life, problems with movement, impaired vision, and behavior problems, and has material basis in mutations in the TIMM8A gene resulting in abnormal protein transport within the mitochondria.

Identifier: DOID:0050757
Synonyms: DDP; DDS; deafness (DFN-1) dystonia, mental deficiency and blindness; deafness-dystonia-optic atrophy syndrome; deafness dystonia syndrome; Jensen syndrome
Parent terms: is a cortical deafness; is a intellectual disability; is a dementia; is a syndrome; is a dystonia; is a optic atrophy; is a mitochondrial metabolism disease; is a Deaf-Blind Disorders
Evidence codes: IAGP association of genotype and phenotype; IEA electronic annotation

Associated genes (3):
- TIMM8B (translocase of inner mitochondrial membrane 8 homolog B): implicated via orthology, IEA based on TIM8 (Sce), ddp-1 (Cel)
- TIMM13 (translocase of inner mitochondrial membrane 13): implicated via orthology, IEA based on TIM13 (Sce)
- TIMM8A (translocase of inner mitochondrial membrane 8A): implicated, IAGP PMID:11601506; IAGP PMID:15710860; IAGP PMID:17471106; 1 more | implicated via orthology, IEA based on TIM8 (Sce), Timm8a1 (Mmu), ddp-1 (Cel)
